Organism: Homo sapiens
Source: miEAA, miRPathDB GO Biological process mature

microRNAs (8):
hsa-miR-128-3p, hsa-miR-223-3p, hsa-miR-27a-3p, hsa-miR-29b-3p, hsa-miR-3120-3p, hsa-miR-335-5p, hsa-miR-33a-5p, hsa-miR-92a-3p

microRNA set: cholesterol metabolic process
